Organism: Mus musculus
Source: Mouse Genome Informatics, Mammalian Phenotype annotations of single-gene genotypes

Genes whose perturbation gives this phenotype (23):
- Wnt7b (WNT family member 7B): Wnt7b<tm1Parr>/Wnt7b<tm1Parr> PMID:11543617
- Vcam1 (vascular cell adhesion molecule 1): Vcam1<tm1Roml>/Vcam1<tm1Roml> PMID:7587631; Vcam1<tm1Dmil>/Vcam1<tm1Dmil> PMID:11375415
- Ss18 (SS18, subunit of BAF chromatin remodeling complex): Ss18<tm1Adg>/Ss18<tm1Adg> PMID:16926188
- Krit1 (KRIT1, ankyrin repeat containing): Krit1<tm1.1(KOMP)Vlcg>/Krit1<tm1.1(KOMP)Vlcg>
- nt (no turning deletion region): nt/nt PMID:9466889
- Alg8 (ALG8 alpha-1,3-glucosyltransferase): Alg8<em1(IMPC)J>/Alg8<em1(IMPC)J>
- Ints10 (integrator complex subunit 10): Ints10<tm1b(KOMP)Wtsi>/Ints10<tm1b(KOMP)Wtsi>
- Vps26a (VPS26 retromer complex component A): Vps26a<Tg(HB58)Cos>/Vps26a<Tg(HB58)Cos> PMID:1879343
- Ipo9 (importin 9): Ipo9<em1(IMPC)Bay>/Ipo9<em1(IMPC)Bay>
- Chmp5 (charged multivesicular body protein 5): Chmp5<tm1Gho>/Chmp5<tm1Gho> PMID:16567502
- Dad1 (defender against cell death 1): Dad1<tm1Wnt>/Dad1<tm1Wnt> PMID:10720432
- Dbn1 (drebrin 1): Dbn1<em2(IMPC)Mbp>/Dbn1<em2(IMPC)Mbp>
- Hand1 (heart and neural crest derivatives expressed 1): Hand1<tm1Eno>/Hand1<tm1Eno> PMID:9500550
- Crb2 (crumbs family member 2): Crb2<tm1Vlcg>/Crb2<tm1Vlcg> PMID:22072575
- Mtap (methylthioadenosine phosphorylase): Mtap<em1(IMPC)Mbp>/Mtap<em1(IMPC)Mbp>
- Rad9a (RAD9 checkpoint clamp component A): Rad9a<tm1.1(KOMP)Wtsi>/Rad9a<tm1.1(KOMP)Wtsi>
- Smad1 (SMAD family member 1): Smad1<tm1Rob>/Smad1<tm1Rob> PMID:11566864
- Mpi (mannose phosphate isomerase): Mpi<Gt(OST90588)Lex>/Mpi<Gt(OST90588)Lex> PMID:16339137
- Lipt2 (lipoyl(octanoyl) transferase 2 (putative)): Lipt2<em1(IMPC)Bay>/Lipt2<em1(IMPC)Bay>
- Itgb8 (integrin beta 8): Itgb8<tm1Lfr>/Itgb8<tm1Lfr> PMID:12050137
- Pigq (phosphatidylinositol glycan anchor biosynthesis, class Q): Pigq<tm2b(EUCOMM)Wtsi>/Pigq<tm2b(EUCOMM)Wtsi>
- Glmn (glomulin, FKBP associated protein): Glmn<em1(IMPC)Bay>/Glmn<em1(IMPC)Bay>
- Nr6a1 (nuclear receptor subfamily 6, group A, member 1): Nr6a1<tm1b(EUCOMM)Wtsi>/Nr6a1<tm1b(EUCOMM)Wtsi>

Further genes annotated to more specific terms (63):
- Ddx11 (DEAD/H box helicase 11)
- Foxf1 (forkhead box F1)
- Tenm4 (teneurin transmembrane protein 4)
- Hus1 (HUS1 checkpoint clamp component)
- Ccnf (cyclin F)
- Smad5 (SMAD family member 5)
- Paxip1 (PAX interacting (with transcription-activation domain) protein 1)
- Fgfr2 (fibroblast growth factor receptor 2)
- Supt20 (SPT20 SAGA complex component)
- Ccn1 (cellular communication network factor 1)
- Ubr5 (ubiquitin protein ligase E3 component n-recognin 5)
- Mirc5
- Ptk2 (PTK2 protein tyrosine kinase 2)
- Pnpla6 (patatin-like phospholipase domain containing 6)
- Zfp36l1 (zinc finger protein 36, C3H type-like 1)
- Zfp568 (zinc finger protein 568)
- Tbx4 (T-box 4)
- Tjp1 (tight junction protein 1)
- Usp9x (ubiquitin specific peptidase 9, X chromosome)
- Itgb1 (integrin beta 1 (fibronectin receptor beta))
- Cep20 (centrosomal protein 20)
- Smad2 (SMAD family member 2)
- Epb41l5 (erythrocyte membrane protein band 4.1 like 5)
- Stk11 (serine/threonine kinase 11)
- Nckap1 (NCK-associated protein 1)
- Fn1 (fibronectin 1)
- Chm (CHM Rab escort protein)
- Pten (phosphatase and tensin homolog)
- Setd2 (SET domain containing 2)
- l11Jus5
- Tgfb1 (transforming growth factor, beta 1)
- Erf (Ets2 repressor factor)
- Gtf2i (general transcription factor II I)
- Esrrb (estrogen related receptor, beta)
- Furin (furin, paired basic amino acid cleaving enzyme)
- Slc34a2 (solute carrier family 34 (sodium phosphate), member 2)
- Tmed2 (transmembrane p24 trafficking protein 2)
- Mib1 (MIB E3 ubiquitin protein ligase 1)
- Akap17b (A kinase anchor protein 17B)
- Gtf2ird1 (general transcription factor II I repeat domain-containing 1)
- Kdr (kinase insert domain protein receptor)
- Dnajb6 (DnaJ heat shock protein family (Hsp40) member B6)
- Enpp2 (ectonucleotide pyrophosphatase/phosphodiesterase 2)
- Plpp3 (phospholipid phosphatase 3)
- Tpt1 (tumor protein, translationally-controlled 1)
- Rps6ka6 (ribosomal protein S6 kinase A6)
- Hira (histone cell cycle regulator)
- Ldb1 (LIM domain binding 1)
- Kat7 (K(lysine) acetyltransferase 7)
- Itga4 (integrin alpha 4)
- Abi1 (abl interactor 1)
- Ccdc160 (coiled-coil domain containing 160)
- Sumo2 (small ubiquitin-like modifier 2)
- Dnmt3l (DNA methyltransferase 3-like)
- Hnrnpu (heterogeneous nuclear ribonucleoprotein U)
- Dph3 (diphthamine biosynthesis 3)
- Ipmk (inositol polyphosphate multikinase)
- Hgs (HGF-regulated tyrosine kinase substrate)
- Rtel1 (regulator of telomere elongation helicase 1)
- Lefty2 (left-right determination factor 2)
- Cdx2 (caudal type homeobox 2)
- Grb2 (growth factor receptor bound protein 2)
- l4Jus28

Phenotype: abnormal chorioallantoic fusion
anomaly in the process by which a highly vascularized extra-embryonic fetal membrane is formed by fusion of the chorion and allantois; in most mammals, the chorioallantois constitutes the fetal portion of the placenta
Identifier: MP:0002824
Parent terms: is a abnormal placenta development
Child terms with annotated genes: delayed chorioallantoic fusion (7); failure of chorioallantoic fusion (61)
